Disease: demyelinating hereditary motor and sensory neuropathy
Species: Homo sapiens
Database: GenCC gene-disease validity submissions
Identifier: MONDO:0018776

Genes (2):
- FBLN5 (fibulin 5): moderate (autosomal dominant, ClinGen) PMID:21576112 PMID:23328402; strong (autosomal dominant, PanelApp Australia) PMID:11805835 PMID:23328402
- MTMR2 (myotubularin related protein 2): definitive (autosomal recessive, ClinGen) PMID:10802647 PMID:11335693
